# gastrointestinal system cancer

Organism: Xenopus laevis
Source: Alliance of Genome Resources disease annotations
Further genes annotated only to more specific terms: 1297
Evidence codes: IEA electronic annotation

An organ system cancer located in gastrointestinal tract that is manifested in organs of the gastrointestinal system.

Associated genes (4):
- smad4.L (SMAD family member 4 L homeolog): implicated via orthology, IEA based on SMAD4 (Hsa)
- smad4.S (SMAD family member 4 S homeolog): implicated via orthology, IEA based on SMAD4 (Hsa)
- smad10.S (SMAD family member 10 S homeolog): implicated via orthology, IEA based on SMAD4 (Hsa)
- smad10.L (SMAD family member 10 L homeolog): implicated via orthology, IEA based on SMAD4 (Hsa)

Identifier: DOID:3119
Synonyms: cancer of digestive system; cancer of gastrointestinal tract; cancer of the digestive system; cancer of the gastrointestinal tract; digestive system cancer; digestive system cancers
Parent terms: is a organ system cancer; is a Gastrointestinal Neoplasms
Child terms with annotated genes: gastrointestinal carcinoma (2); pharynx cancer (105); hepatobiliary system cancer (712); intestinal cancer (597); stomach cancer (356); esophageal cancer (210); oral cavity cancer (185); gastrointestinal lymphoma (2); gastrointestinal stromal tumor (21)
